Myoepithelial cell, Undefined
Homo sapiens, CellMarker 2.0

Cell Ontology: CL:0000185
Papers: STRA13 expression and subcellular localisation in normal and tumour tissues: implications for use as a diagnostic and differentiation marker. Journal of medical genetics 2005 (PMID 15994878)
Tissue: Undefined
Condition: normal

Marker genes (1):
- BHLHE40 (basic helix-loop-helix family member e40): reported as STRA13; experiment (PMID 15994878)
